SRP-dependent cotranslational protein targeting to membrane
Homo sapiens, Harmonizome dataset GO Biological Process Annotations 2025

The targeting of proteins to a membrane that occurs during translation and is dependent upon two key components, the signal-recognition particle (SRP) and the SRP receptor. SRP is a cytosolic particle that transiently binds to the endoplasmic reticulum (ER) signal sequence in a nascent protein, to the large ribosomal unit, and to the SRP receptor in the ER membrane. (Gene Ontology, GO_0006614)

Link: http://amigo.geneontology.org/amigo/term/GO:0006614
Set type: biological process
Association: gene-biological process associations from curated gene annotations
Measurement: association by literature curation

Genes (12):
SRP68, SEC61A2, SRP54, SRP9, SRPRA, SRPRB, SRP19, SEC63, SEC61B, SEC61A1, SRP72, ZFAND2B
